Organism: Macaca mulatta
Source: Gene Ontology annotations
Aspect: biological process
Evidence codes: IEA electronic annotation; ISS sequence or structural similarity

Genes annotated directly (2):
- SH3PXD2B (SH3 and PX domains 2B): involved in, IEA
- TEKT3 (tektin 3): acts upstream of positive effect, ISS

GO term: regulation of brood size
Any process that modulates brood size. Brood size is the number of progeny that survive embryogenesis and are cared for at one time.
Identifier: GO:0060378
Parent terms: is a multi-multicellular organism process; is a multicellular organismal reproductive process; is a biological regulation
